Organism: Homo sapiens
Source: Human Reference Atlas ASCT+B tables
Organ: prostate female
References: DOI: 10.1002/path.5751

Gene markers (3):
CXCL14, KRT6A, KRT14

Cell type: squamous intermediate epithelia, prostate female
Located in: epithelium of female urethra
